GOBP_NEGATIVE_REGULATION_OF_EPITHELIAL_CELL_APOPTOTIC_PROCESS
Mus musculus, MSigDB 2026.2.Mm, GO biological process

negative regulation of epithelial cell apoptotic process

Exact source: GO:1904036

Members (30):
Prkaa1, Igf1r, Pdx1, Npc1, Trim32, Cflar, Cast, Pgr, Mtor, Wfs1, Srsf6, Pkhd1, Mdk, Hmox1, Nupr1, Tcf7l2, Igf1, Cartpt, Itgb3bp, Krt8, Prkaa2, Ngf, Serpinb13, Ttpa, Ppara,
Mst1, Myc, Yap1, Rb1, Neurod1
